Organism: Mus musculus
Source: Gene Ontology annotations
Aspect: biological process
Evidence codes: IBA biological aspect of ancestor; IEA electronic annotation; IMP mutant phenotype; ISO sequence orthology

Genes annotated directly (5):
- Tlr7: involved in, IMP PMID:14976261; IBA; IEA; ISO
- Pik3ap1 (phosphoinositide-3-kinase adaptor protein 1): involved in, IMP PMID:22187458
- Scimp (SLP adaptor and CSK interacting membrane protein): involved in, IMP PMID:28098138
- Unc93b1 (unc-93 homolog B1, TLR signaling regulator): involved in, IMP PMID:16415873; IBA; IEA; ISO
- Havcr2 (hepatitis A virus cellular receptor 2): involved in, IMP PMID:22842346; IBA

GO term: toll-like receptor 7 signaling pathway
The series of molecular signals initiated by a ligand binding to the endolysosomal toll-like receptor 7.
Identifier: GO:0034154
Synonyms: TLR7 signaling pathway; toll-like receptor 7 signalling pathway
Parent terms: is a endolysosomal toll-like receptor signaling pathway
